# regulation of excitatory postsynaptic membrane potential involved in skeletal muscle contraction

Organism: Drosophila melanogaster
Source: Gene Ontology annotations
Aspect: biological process
Evidence codes: IMP mutant phenotype

Any process, involved in skeletal muscle contraction, that modulates the establishment or extent of the excitatory postsynaptic potential (EPSP). Excitatory postsynaptic potential (EPSP) is a temporary increase in postsynaptic potential due to the flow of positively charged ions into the postsynaptic cell. The flow of ions that causes an EPSP is an excitatory postsynaptic current (EPSC) and makes it easier for the neuron to fire an action potential.

Genes annotated directly (1):
- Eaat1 (Excitatory amino acid transporter 1): involved in, IMP PMID:16838372

Identifier: GO:0014853
Synonyms: regulation of excitatory post-synaptic membrane potential involved in skeletal muscle contraction
Parent terms: is a modulation of excitatory postsynaptic potential; part of skeletal muscle contraction; part of regulation of skeletal muscle contraction by neural stimulation via neuromuscular junction
